HEXIM2
Homo sapiens, Enrichr library BioPlex 2017

Set type: proteins that physically interact with the named protein or belong to its complex
Resource: http://bioplex.hms.harvard.edu/

Genes (20):
- AHCYL1 (adenosylhomocysteinase like 1)
- AHCYL2 (adenosylhomocysteinase like 2)
- BANP (BTG3 associated nuclear protein)
- CCNT1 (cyclin T1)
- CCNT2 (cyclin T2)
- CDK9 (cyclin dependent kinase 9)
- CSNK2A1 (casein kinase 2 alpha 1)
- CSNK2A2 (casein kinase 2 alpha 2)
- CSNK2B (casein kinase 2 beta)
- FERD3L (Fer3 like bHLH transcription factor)
- HAL (histidine ammonia-lyase)
- HEXIM1 (HEXIM P-TEFb complex subunit 1)
- LARP7 (La ribonucleoprotein 7, transcriptional regulator)
- MEPCE (methylphosphate capping enzyme)
- MYCBP (MYC binding protein)
- RIOX2 (ribosomal oxygenase 2)
- SURF2 (surfeit 2)
- TCF12 (transcription factor 12)
- TCF4 (transcription factor 4)
- USP9X (ubiquitin specific peptidase 9 X-linked)
